# down 10uM erlotinib vs ctrl KG-1 (Human) [22115753]

Organism: Homo sapiens
Source: Enrichr library SILAC Phosphoproteomics
Set type: proteins whose phosphorylation changes after a perturbation
Resource: http://amp.pharm.mssm.edu/lib/keacommandline.jsp

Genes (26):
- EIF4G1 (eukaryotic translation initiation factor 4 gamma 1)
- DENND1A (DENN domain containing 1A)
- HNRNPA1 (heterogeneous nuclear ribonucleoprotein A1)
- MACF1 (microtubule actin crosslinking factor 1)
- FYTTD1 (forty-two-three domain containing 1)
- SLC9A1 (solute carrier family 9 member A1)
- RPS6 (ribosomal protein S6)
- EIF4F
- SGTA (small glutamine rich tetratricopeptide repeat co-chaperone alpha)
- CD34 (CD34 molecule)
- LCP1 (lymphocyte cytosolic protein 1)
- SYK (spleen associated tyrosine kinase)
- PRKCD (protein kinase C delta)
- PAG1 (phosphoprotein membrane anchor with glycosphingolipid microdomains 1)
- MYC (MYC proto-oncogene, bHLH transcription factor)
- TAGLN2 (transgelin 2)
- CTDSPL2 (CTD small phosphatase like 2)
- PTPN11 (protein tyrosine phosphatase non-receptor type 11)
- PTPN6 (protein tyrosine phosphatase non-receptor type 6)
- BTK (Bruton tyrosine kinase)
- GCSAML (germinal center associated signaling and motility like)
- CBL (Cbl proto-oncogene)
- MORC3 (MORC family CW-type zinc finger 3)
- CHEK1 (checkpoint kinase 1)
- EIF4G3 (eukaryotic translation initiation factor 4 gamma 3)
- GTSE1 (G2 and S-phase expressed 1)

Study: PMID:22115753
